Ileum
Rattus norvegicus, miEAA, Published expressed tissue mature

microRNAs (267):
rno-miR-505-5p, rno-miR-129-2-3p, rno-miR-133b-3p, rno-miR-17-5p, rno-miR-21-5p, rno-miR-320-3p, rno-miR-652-5p, rno-miR-27b-3p, rno-miR-135a-5p, rno-miR-362-5p, rno-miR-664-1-5p, rno-miR-139-5p, rno-miR-290, rno-miR-33-3p, rno-miR-652-3p, rno-miR-200b-5p, rno-miR-103-3p, rno-miR-421-3p, rno-miR-3085, rno-miR-598-3p, rno-miR-29a-3p, rno-miR-188-5p, rno-miR-212-3p, rno-let-7f-5p, rno-miR-193a-3p,
rno-miR-200c-3p, rno-miR-3584-5p, rno-miR-34a-5p, rno-miR-877, rno-miR-141-3p, rno-miR-342-3p, rno-miR-196c-5p, rno-miR-872-5p, rno-miR-126a-3p, rno-miR-30b-5p, rno-miR-136-5p, rno-miR-19b-1-5p, rno-miR-127-3p, rno-miR-484, rno-miR-1188-3p, rno-miR-31a-3p, rno-miR-30a-3p, rno-miR-152-3p, rno-miR-483-3p, rno-miR-30e-3p, rno-miR-874-3p, rno-miR-218a-5p, rno-miR-133a-3p, rno-let-7a-5p, rno-miR-24-2-5p,
rno-miR-370-3p, rno-miR-223-3p, rno-miR-31a-5p, rno-miR-340-5p, rno-miR-222-3p, rno-miR-7a-1-3p, rno-miR-21-3p, rno-miR-221-3p, rno-miR-490-5p, rno-miR-151-5p, rno-miR-362-3p, rno-miR-183-3p, rno-miR-3562, rno-miR-301b-3p, rno-miR-100-5p, rno-miR-203a-3p, rno-miR-183-5p, rno-miR-466b-2-3p, rno-miR-200a-5p, rno-miR-3588, rno-miR-369-5p, rno-miR-181a-5p, rno-miR-30c-2-3p, rno-miR-140-3p, rno-miR-505-3p,
rno-miR-26b-5p, rno-miR-532-5p, rno-miR-335, rno-miR-10a-3p, rno-miR-126a-5p, rno-miR-466b-5p, rno-miR-204-5p, rno-miR-99a-5p, rno-let-7b-3p, rno-miR-98-5p, rno-miR-192-5p, rno-miR-101a-3p, rno-miR-298-5p, rno-miR-93-5p, rno-miR-19b-3p, rno-miR-101b-3p, rno-miR-340-3p, rno-miR-324-3p, rno-miR-26b-3p, rno-let-7d, rno-miR-378a-3p, rno-miR-128-3p, rno-miR-147, rno-miR-139-3p, rno-miR-210-3p,
rno-miR-582-5p, rno-miR-511-3p, rno-miR-1-5p, rno-miR-194-3p, rno-miR-29c-5p, rno-miR-145-5p, rno-miR-122-5p, rno-miR-181c-5p, rno-miR-30a-5p, rno-miR-331-3p, rno-let-7d-3p, rno-miR-143-5p, rno-miR-132-3p, rno-miR-3573-3p, rno-miR-20b-5p, rno-miR-24-3p, rno-miR-338-3p, rno-miR-107-3p, rno-miR-375-3p, rno-miR-451-5p, rno-miR-9a-5p, rno-miR-214-3p, rno-miR-191a-3p, rno-miR-341, rno-miR-23a-3p,
rno-miR-667-3p, rno-miR-30c-5p, rno-miR-15b-5p, rno-miR-27a-3p, rno-miR-3547, rno-miR-32-5p, rno-miR-301a-3p, rno-miR-196a-5p, rno-miR-1949, rno-miR-30e-5p, rno-miR-324-5p, rno-miR-202-3p, rno-miR-378a-5p, rno-miR-3593-3p, rno-miR-296-5p, rno-miR-352, rno-miR-130b-5p, rno-miR-1249, rno-miR-328a-3p, rno-miR-3564, rno-miR-490-3p, rno-miR-3557-3p, rno-miR-134-5p, rno-miR-423-5p, rno-miR-494-3p,
rno-miR-219a-5p, rno-miR-146a-5p, rno-miR-16-5p, rno-miR-215, rno-miR-471-5p, rno-miR-328a-5p, rno-miR-185-5p, rno-let-7b, rno-miR-455-3p, rno-miR-34c-5p, rno-miR-483-5p, rno-miR-20a-3p, rno-miR-129-1-3p, rno-miR-450a-5p, rno-miR-3544, rno-miR-678, rno-miR-15b-3p, rno-miR-135b-5p, rno-miR-150-5p, rno-miR-429, rno-miR-466b-3p, rno-miR-146b-5p, rno-miR-224-5p, rno-miR-92a-3p, rno-miR-25-3p,
rno-miR-92b-3p, rno-miR-200b-3p, rno-miR-7a-5p, rno-miR-130b-3p, rno-miR-96-5p, rno-miR-130a-3p, rno-miR-449a-5p, rno-miR-28-5p, rno-miR-674-3p, rno-miR-137-3p, rno-miR-30b-3p, rno-miR-532-3p, rno-miR-125a-5p, rno-miR-186-5p, rno-miR-425-5p, rno-miR-365-3p, rno-let-7e, rno-miR-1-3p, rno-miR-190a-5p, rno-miR-22-5p, rno-miR-106b-5p, rno-miR-196b-5p, rno-miR-150-3p, rno-miR-134-3p, rno-miR-363-3p,
rno-miR-30d-5p, rno-miR-361-5p, rno-miR-195-5p, rno-miR-125a-3p, rno-let-7i, rno-miR-199a-5p, rno-miR-322-5p, rno-miR-26a-5p, rno-miR-760-3p, rno-miR-148b-3p, rno-miR-182, rno-miR-181d-5p, rno-miR-2985, rno-miR-192-3p, rno-miR-153-3p, rno-miR-345-3p, rno-miR-99b-5p, rno-miR-500-3p, rno-miR-194-5p, rno-miR-3559-5p, rno-miR-497-5p, rno-miR-29b-3p, rno-miR-664-3p, rno-miR-702-3p, rno-miR-29a-5p,
rno-miR-23b-3p, rno-miR-345-5p, rno-miR-140-5p, rno-miR-29c-3p, rno-miR-30d-3p, rno-miR-292-5p, rno-miR-19a-3p, rno-miR-1224, rno-miR-10a-5p, rno-miR-205, rno-miR-18a-5p, rno-miR-181b-5p, rno-miR-154-5p, rno-miR-211-3p, rno-miR-181a-1-3p, rno-miR-326-3p, rno-miR-200a-3p, rno-miR-23a-5p, rno-miR-22-3p, rno-let-7a-1-3p, rno-miR-802-5p, rno-miR-33-5p, rno-miR-142-3p, rno-miR-347, rno-miR-196c-3p,
rno-miR-133c, rno-miR-211-5p, rno-miR-143-3p, rno-miR-142-5p, rno-miR-20a-5p, rno-miR-499-5p, rno-miR-125b-5p, rno-miR-199a-3p, rno-miR-208a-5p, rno-let-7c-5p, rno-miR-582-3p, rno-miR-34b-5p, rno-miR-3549, rno-miR-7b, rno-miR-10b-5p, rno-miR-327, rno-miR-409a-3p
